5-oxoprolinase (ATP-hydrolyzing) activity
Saccharomyces cerevisiae S288C, Gene Ontology annotations

Catalysis of the reaction: 5-oxo-L-proline + ATP + 2 H2O = L-glutamate + ADP + 2 H+ + phosphate.

Identifier: GO:0017168
Parent terms: is a hydrolase activity, acting on carbon-nitrogen (but not peptide) bonds, in cyclic amides
Aspect: molecular function
Evidence codes: IBA biological aspect of ancestor; IDA direct assay; IEA electronic annotation; IMP mutant phenotype

Genes annotated directly (1):
- OXP1 (5-oxoprolinase): enables, IDA PMID:20349993; IDA PMID:20402795; IMP PMID:20402795; IEA; 1 more
